GO term: VCP-NPL4-UFD1 AAA ATPase complex
Species: Caenorhabditis elegans
Database: Gene Ontology annotations
Description: A multiprotein ATPase complex required for the efficient dislocation of ER-lumenal degradation substrates, and their subsequent proteolysis by the proteasome. In budding yeast, this complex includes Cdc48p, Npl4p and Ufd1p proteins. In mammals, this complex includes a hexamer of VCP/p97 (a cytosolic ATPase) and trimers of each of its cofactors UFD1L and NPL4 (NPLOC4) (e.g. a 6:3:3 stoichiometry).
Identifier: GO:0034098
Synonyms: p97-Ufd1-Npl4 complex
Parent terms: is a membrane protein complex; is a endoplasmic reticulum protein-containing complex; part of endoplasmic reticulum membrane
Aspect: cellular component
Evidence codes: IBA biological aspect of ancestor; IDA direct assay; IPI physical interaction

Genes annotated directly (5):
- cdc-48.2 (Transitional endoplasmic reticulum ATPase homolog 2): part of, IPI with ufd-1 PMID:16647269; IBA
- npl-4.2 (Nuclear protein localization protein 4 homolog 2): part of, IPI with ufd-1 PMID:16647269; IBA
- npl-4.1 (Nuclear protein localization protein 4 homolog 1): part of, IDA PMID:20977550; IBA
- cdc-48.1 (Transitional endoplasmic reticulum ATPase homolog 1): part of, IPI with ufd-1 PMID:16647269; IDA PMID:20977550; IBA
- ufd-1 (Ubiquitin fusion degradation protein 1 homolog): part of, IPI with cdc-48.1 PMID:16647269; IPI with cdc-48.2 PMID:16647269; IDA PMID:20977550; IBA
